ZBTB9 (zinc finger and BTB domain containing 9)
Homo sapiens, ChEA3 tissue library, liver

Content: genes co-expressed with the factor in samples of this tissue

Co-expressed genes (300):
SLC39A7, TCP1, DDOST, RPN2, SEC61A1, CCNJ, CCT6A, STT3A, CNOT11, PYCR1, MARS1, PHF23, TPD52L2, SLC35A2, YTHDF1, YKT6, ALDH18A1, TMED9, LRRC59, COPG1, SURF4, FAM241B, ILF2, NOMO1, ACLY,
GTPBP4, ZSCAN12P1, MAGEF1, VAT1, CCT7, CSTF2, HSP90AB1, SEC24C, CHST10, COPB2, BYSL, FAF2, CCDC137, BOD1, NUCLEOLIN, STIP1, SEC13, POLR3A, ZNF607, ABCF1, PGBD1, PIP4K2C, RIC8A, MOGS, RRP9,
LLGL1, PSMD2, CDK16, REXO4, GFPT1, SRPRB, HDAC2, WDR46, TRIM32, RPAP1, GNPDA1, SPSB2, DVL2, TRMT6, FAM168B, VCP, HROB, UBQLN4, XPO5, NOL6, ZNF416, CALR, GORASP2, MSTO2P, AP3D1,
SLC7A6, LMTK3, SF3A3, SF3B2, SLC9A6, NT5DC2, ENOPH1, SRP68, TMEM201, BAK1, ATXN7L3, CCT4, MRPL18, DAGLA, SMG8, ZNF391, PRDX1, MAGED1, IGF2BP1, RAB35, HSPA5, TM9SF4, ABCF2, LRRC1, SLC3A2,
ACTR8, PDCD11, PDIA3, PRKCSH, DUSP13B, GPC3, DOCK3, AEN, ARFGAP1, XRCC6, CPSF4, ZNF48, TBL2, GANAB, KPNA3, WDCP, IGF2BP2, DENR, TWNK, DNAJB11, RBM15B, IWS1, CCDC43, NEU1, MARS2,
BCORL1, HNRNPA0, SART3, NCBP2, MAGED4B, PDIA6, P4HB, TOE1, CCAR2, SPINDOC, ZNF165, UTP14A, PARS2, MANF, ZNF222, MOSPD1, GCN1, PLXNA1, DDB1, PVR, PPP1R8, VARS1, DPH2, LRRC42, TRAIP,
HMGXB3, ATAD3A, ATP2A2, FLII, HNRNPC, CD2BP2, SLC52A2, ZSCAN20, CDC23, SEC23B, CANX, SSB, LRTM2, TRIM28, DCUN1D5, IGSF3, PUSL1, SAE1, COL4A6, PSMD3, SENP3, ZNF614, AHSA1, MAP3K9, DVL3,
TRNP1, TIGAR, DDX27, DLAT, CKAP4, IPO4, RNF216P1, CDV3, PRPF4, NOP2, PRRC1, RIOK1, LRRC41, ZSWIM3, NCDN, AFP, DUSP9, CBX1, PACSIN2, HS6ST2, EDA, UBA1, EFTUD2, SMPD4, BAX,
BAG6, FKBP10, SKP2, KARS1, COL4A5, RCBTB1, DBR1, CHPF2, TRIM71, EMC8, DCAF7, SLC25A36, CABLES2, EIF3B, DLG5, HMGN1, FTSJ3, PELP1, PDIA4, CCT3, DBN1, TRIM11, EIF3C, RP13-39P12.2, EDA2R,
PRMT1, SUPT5H, HNRNPA1P27, ZMYND19, SLC29A2, MSTO1, ACIN1, VWA5B2, RP5-1187M17.10, UBE2Z, USP5, AATF, SBF1, SND1, ERCC3, EPHB4, RRP36, CASK, ABCC10, RARS1, SLC7A6OS, ATP6AP1, ARFIP2, TYRO3, SLC26A6,
ADPRS, ESRP1, SMARCD1, MKRN2, EIF4G1, ENTPD6, PPM1G, TOMM34, THOC5, SRM, AIFM3, ACSL3, DAP3, MTCH1, NOC2L, EXD2, KIFBP, ANKS6, ZMYM3, KLC2, DHX37, NCAPD2P1, GNB1, PNO1, TMEM243,
ZDHHC9, STX3, VPS18, SPINT1, ADAMTSL5, RAD54L, TSSK5P, IL37, GPR107, MIS12, SMYD5, ZBTB12, NPM3, DNAJC11, HPS6, SNX8, POLR2B, SLC35F2, ZDHHC7, FKBPL, UBE2Q2, VN1R81P, TRIM27, KDM5C, MEIS3P1
